Organism: Homo sapiens
Source: DisGeNET, all sources
Class: Disease or Syndrome

Score 0.3 or more (13):
PRNP, ALDH1A1, HLA-DQB1, KLRC2, TUBB2A, H4C4, ATF6, SRD5A3, CPED1, MSL3B, KRT73, SNORA16B, SNORD3A

Score 0.1 to 0.3 (11):
MTMR7, APOE, C4BPA, GH1, MAPT, SERPINF2, RGS7, PRDX2, ABCB6, CARD14, PLCXD3

Score below 0.1, mostly text-mined (113):
- SNCA (synuclein alpha)
- CSF2 (colony stimulating factor 2)
- LAMC2 (laminin subunit gamma 2)
- GFAP (glial fibrillary acidic protein)
- CTSD (cathepsin D)
- ENO2 (enolase 2)
- PRND (prion like protein doppel)
- SPRN (shadow of prion protein)
- APP (amyloid beta precursor protein)
- AQP1 (aquaporin 1 (Colton blood group))
- AQP4 (aquaporin 4)
- CHI3L1 (chitinase 3 like 1)
- RASA2 (RAS p21 protein activator 2)
- NES (nestin)
- ACHE (acetylcholinesterase (Yt blood group))
- ADAM10 (ADAM metallopeptidase domain 10)
- AIF1 (allograft inflammatory factor 1)
- ALB (albumin)
- ALPI (alkaline phosphatase, intestinal)
- ALPP (alkaline phosphatase, placental)
- AMT (aminomethyltransferase)
- ARF1 (ARF GTPase 1)
- ATF4 (activating transcription factor 4)
- BMP4 (bone morphogenetic protein 4)
- BMP5 (bone morphogenetic protein 5)
- TSPO (translocator protein)
- CASP3 (caspase 3)
- CBS (cystathionine beta-synthase)
- CD47 (CD47 molecule)
- CD68 (CD68 molecule)
- CFTR (CF transmembrane conductance regulator)
- CHGA (chromogranin A)
- CHGB (chromogranin B)
- CHIT1 (chitinase 1)
- CREB1 (cAMP responsive element binding protein 1)
- ATF2 (activating transcription factor 2)
- CRK (CRK proto-oncogene, adaptor protein)
- CRYAB (crystallin alpha B)
- MAPK14 (mitogen-activated protein kinase 14)
- CYBB (cytochrome b-245 beta chain)
- GPI (glucose-6-phosphate isomerase)
- GRN (granulin precursor)
- HTT (huntingtin)
- HSPA4 (heat shock protein family A (Hsp70) member 4)
- IAPP (islet amyloid polypeptide)
- IL1A (interleukin 1 alpha)
- IL1B (interleukin 1 beta)
- LY6E (lymphocyte antigen 6 family member E)
- MBP (myelin basic protein)
- MDH1 (malate dehydrogenase 1)
- MT1A (metallothionein 1A)
- MT1B (metallothionein 1B)
- MT1E (metallothionein 1E)
- MT1F (metallothionein 1F)
- MT1G (metallothionein 1G)
- MT1H (metallothionein 1H)
- MT1JP (metallothionein 1J, pseudogene)
- MT1M (metallothionein 1M)
- MT1L (metallothionein 1L (pseudogene))
- MT1X (metallothionein 1X)
- MT3 (metallothionein 3)
- MT-CO1 (mitochondrially encoded cytochrome c oxidase I)
- MT-CO2 (mitochondrially encoded cytochrome c oxidase II)
- MTNR1A (melatonin receptor 1A)
- NEFL (neurofilament light chain)
- NPAS2 (neuronal PAS domain protein 2)
- NRGN (neurogranin)
- PRKN (parkin RBR E3 ubiquitin protein ligase)
- PGAM1 (phosphoglycerate mutase 1)
- ABCB1 (ATP binding cassette subfamily B member 1)
- MAPK1 (mitogen-activated protein kinase 1)
- MAPK3 (mitogen-activated protein kinase 3)
- EIF2AK2 (eukaryotic translation initiation factor 2 alpha kinase 2)
- RELN (reelin)
- PTGS1 (prostaglandin-endoperoxide synthase 1)
- PTGS2 (prostaglandin-endoperoxide synthase 2)
- RARB (retinoic acid receptor beta)
- S100B (S100 calcium binding protein B)
- ATXN2 (ataxin 2)
- YWHAH (tyrosine 3-monooxygenase/tryptophan 5-monooxygenase activation protein eta)
- RAB7A (RAB7A, member RAS oncogene family)
- AIMP2 (aminoacyl tRNA synthetase complex interacting multifunctional protein 2)
- DHX16 (DEAH-box helicase 16)
- CST7 (cystatin F)
- SUCLA2 (succinate-CoA ligase ADP-forming subunit beta)
- RAB9A (RAB9A, member RAS oncogene family)
- GRAP2 (GRB2 related adaptor protein 2)
- OPTN (optineurin)
- TSHZ1 (teashirt zinc finger homeobox 1)
- AHSA1 (activator of HSP90 ATPase activity 1)
- YWHAQ (tyrosine 3-monooxygenase/tryptophan 5-monooxygenase activation protein theta)
- STMN2 (stathmin 2)
- BACE1 (beta-secretase 1)
- RNF19A (ring finger protein 19A, RBR E3 ubiquitin protein ligase)
- POLDIP2 (DNA polymerase delta interacting protein 2)
- AATF (apoptosis antagonizing transcription factor)
- AHSP (alpha hemoglobin stabilizing protein)
- TREM2 (triggering receptor expressed on myeloid cells 2)
- ALG1 (ALG1 chitobiosyldiphosphodolichol beta-mannosyltransferase)
- MARK4 (microtubule affinity regulating kinase 4)
- MUL1 (mitochondrial E3 ubiquitin protein ligase 1)
- MAGT1 (magnesium transporter 1)
- ZIC4 (Zic family zinc finger 4)
- MINDY4 (MINDY lysine 48 deubiquitinase 4)
- TMEM171 (transmembrane protein 171)
- HECTD2 (HECT domain E3 ubiquitin protein ligase 2)
- PRNT (prion locus lncRNA, testis expressed)
- CBLL2 (Cbl proto-oncogene like 2)
- ZBTB38 (zinc finger and BTB domain containing 38)
- MT1IP (metallothionein 1I, pseudogene)
- FAS-AS1 (FAS antisense RNA 1)
- LINC01672 (long independently transcribed non-coding RNA 1672)
- MTCO2P12 (MT-CO2 pseudogene 12)

Disease: Creutzfeldt-Jakob disease
UMLS: C0022336
